# congenital myopathy 1B

Organism: Rattus norvegicus
Source: Rat Genome Database disease ontology annotations
Evidence codes: ISO sequence orthology; ISS sequence or structural similarity

A congenital myopathy that is characterized by multiple areas of reduced mitochondrial oxidative activity running along a limited extent of the longitudinal axis of the muscle fiber, so-called 'minicores' and that has material basis in homozygous or compound heterozygous mutation in the RYR1 gene on chromosome 19q13. Multiminocore disease is broadly classified into four groups: classic form, moderate form with hand involvement, antenatal form with arthrogryposis multiplex congenita, and ophthalmoplegic form.

Genes annotated directly (3):
- Srpk3 (SRSF protein kinase 3): ISO from ClinVar PMID:25741868
- Ttn (titin): ISO from ClinVar PMID:25741868
- Ryr1 (ryanodine receptor 1): ISO from CTD; ISO from ClinVar PMID:10051009; ISO from ClinVar PMID:30842289; 5 more | susceptibility, ISO from OMIM

Identifier: DOID:0080991
Synonyms: autosomal recessive congenital myopathy 1B; CMYO1B; CMYP1B; CONGENITAL MULTICORE MYOPATHY WITH EXTERNAL OPHTHALMOPLEGIA; minicore disease; minicore myopathy
Parent terms: is a congenital myopathy; is a congenital structural myopathy; is a ophthalmoplegia
